Phenotype: increased bone volume
Species: Mus musculus
Database: Mouse Genome Informatics, Mammalian Phenotype annotations of single-gene genotypes
Description: increased amount of space occupied by bone tissue in the skeleton
Identifier: MP:0010875
Parent terms: is a abnormal bone volume
Child terms with annotated genes: increased trabecular bone volume (52); increased compact bone volume (10)

Genes whose perturbation gives this phenotype (31):
- Adrb2 (adrenergic receptor, beta 2): Adrb2<tm1Bkk>/Adrb2<+> PMID:15724149
- Agtr2 (angiotensin II receptor, type 2): Agtr2<tm1Tin>/Y PMID:19004830
- Apoe (apolipoprotein E): Apoe<tm1Unc>/Apoe<tm1Unc> PMID:15647822
- Camk4 (calcium/calmodulin-dependent protein kinase IV): Camk4<tm1Tch>/Camk4<tm1Tch> PMID:17128269
- Cd68 (CD68 antigen): Cd68<tm1Xfen>/Cd68<tm1Xfen> PMID:21991369
- Cebpb (CCAAT/enhancer binding protein beta): Cebpb<tm1.1Acle>/Cebpb<tm1.1Acle> PMID:19440205; Cebpb<tm2.1Acle>/Cebpb<tm2.1Acle> PMID:20047998
- Clcn7 (chloride channel, voltage-sensitive 7): Clcn7<tm1.1Aros>/Clcn7<tm1.1Aros> PMID:30865697
- Cry2 (cryptochrome circadian regulator 2): Cry2<tm1Jhjh>/Cry2<tm1Jhjh> PMID:20634945
- Fos (Fos proto-oncogene, AP-1 transcription factor subunit): Fos<tm5.1Wag>/Fos<tm5.1Wag> PMID:21119595
- Gpr55 (G protein-coupled receptor 55): Gpr55<tm1.1Mijr>/Gpr55<tm1.1Mijr> PMID:19805329
- Gt(ROSA)26Sor (gene trap ROSA 26, Philippe Soriano): Gt(ROSA)26Sor<tm1(tetO-RNAi:Hivep3)Glm>/Gt(ROSA)26Sor<+> PMID:23945236
- Gulp1 (GULP, engulfment adaptor PTB domain containing 1): Gulp1<tm1.2Kimj>/Gulp1<tm1.2Kimj> PMID:36870066
- Hcst (hematopoietic cell signal transducer): Hcst<tm1.1Cln>/Hcst<tm1.1Cln> PMID:19251634
- Hivep3 (human immunodeficiency virus type I enhancer binding protein 3): Hivep3<tm2Glm>/Hivep3<tm2Glm> PMID:23945236; Hivep3<tm1Glm>/Hivep3<+> PMID:23945236; Hivep3<tm1Glm>/Hivep3<tm2Glm> PMID:23945236; 1 more
- Htra1 (HtrA serine peptidase 1): Htra1<tm1.1Pfi>/Htra1<tm1.1Pfi> PMID:24040176
- Il20ra (interleukin 20 receptor, alpha): Il20ra<tm1.1Misc>/Il20ra<tm1.1Misc> PMID:21844205
- Lepr (leptin receptor): Lepr<db>/Lepr<db> PMID:10660043
- Lgals3 (lectin, galactose binding, soluble 3): Lgals3<em1Vari>/Lgals3<em1Vari> PMID:36062328
- Mir185 (microRNA 185): Mir185<em1Smoc>/Mir185<em1Smoc> PMID:30787286
- Mir188 (microRNA 188): Mir188<em1Xhl>/Mir188<em1Xhl> PMID:25751060
- Naa10 (N(alpha)-acetyltransferase 10, NatA catalytic subunit): Naa10<tm1Jprk>/Naa10<tm1Jprk> PMID:25376646
- Nos2 (nitric oxide synthase 2, inducible): Nos2<tm1Mrl>/Nos2<tm1Mrl> PMID:15777672
- Per2 (period circadian clock 2): Per2<tm1Brd>/Per2<tm1Brd> PMID:20634945
- Pmepa1 (prostate transmembrane protein, androgen induced 1): Pmepa1<em1Akt>/Pmepa1<em1Akt> PMID:33484199
- Sbno2 (strawberry notch 2): Sbno2<tm1.1Aki>/Sbno2<tm1.1Aki> PMID:23980096
- Snx10 (sorting nexin 10): Snx10<tm1a(EUCOMM)Raba>/Snx10<tm1a(EUCOMM)Raba> PMID:25811986; Snx10<em1Ael>/Snx10<em1Ael> PMID:32278070; Snx10<em2Ael>/Snx10<em2Ael> PMID:32278070
- Sost (sclerostin): Sost<tm1Paz>/Sost<tm1Paz> PMID:24225945; Sost<tm1(KOMP)Vlcg>/Sost<tm1(KOMP)Vlcg> PMID:23918385
- Sqstm1 (sequestosome 1): Sqstm1<tm1Keta>/Sqstm1<tm1Keta> PMID:29555685
- Tm4sf19 (transmembrane 4 L six family member 19): Tm4sf19<em1Sjkm>/Tm4sf19<em1Sjkm> PMID:38016540; Tm4sf19<em2Sjkm>/Tm4sf19<em2Sjkm> PMID:38016540
- Tnfsf11 (tumor necrosis factor (ligand) superfamily, member 11): Tnfsf11<tm1Ywc>/Tnfsf11<tm1Ywc> PMID:22836362; Tnfsf11<tm1(TNFSF11)Kost>/Tnfsf11<tm1(TNFSF11)Kost> PMID:19016581; Tnfsf11<tm1.2Htaka>/Tnfsf11<tm1.2Htaka> PMID:21909105; 3 more
- Zfp467 (zinc finger protein 467): Zfp467<tm1.1(KOMP)Vlcg>/Zfp467<tm1.1(KOMP)Vlcg> PMID:33359894

Further genes annotated to more specific terms (48):
Nfe2, Xylt1, Mepe, Ctsk, Gata1, Selenow, Ptpn2, Cd47, Thra, Ccr2, Tmem64, Pyy, Sostdc1, F2r, Tyrobp, Ager, Npffr2, Sh3bp2, Mir338, Ncor2, Plekhm1, Lrp4, Siglec15, Rin3, Idua,
Ptpre, Spon1, Phex, Plcg2, Fgfr3, Gsk3b, Lrrk1, Csf1, Tnfrsf11a, Nos1, Pcdh7, Esrra, Cnmd, Ibsp, Adipoq, Jdp2, Vdr, Galnt3, Bmp3, Socs2, Stat1, Sfrp4, Nbr1
